Organism: Homo sapiens
Source: Harmonizome dataset GeneSigDB Published Gene Signatures
Set type: PubMedID
Association: gene-PubMedID associations by PubMedID of publication reporting gene signature
Measurement: association by data aggregation

Genes (107):
ABCG2 ABTB2 ADAM19 AGGF1 ANKRD40 ANPEP AR ARL1 ARL6IP4 ARMC9 ASCL3 ASIC4 ASNS ATN1 AVEN AXL B4GALNT1 BACH2 BAX BIN1 BIRC5 BTG2 C12orf43 C1QB CASP10
CCL16 CCN4 CDC14A CHRDL1 CHRNA4 CLDN16 CNIH4 CNKSR1 COMP CORO2B COX7C CPNE1 CRISPLD2 CYLC1 CYP2E1 DAAM2 DDN DDX50 DDX6 DECR2 DEDD DIP2A DLK1 DTX4 EEF1G
EFHD2 FGL1 GPR75 GTPBP2 HOXC4 HSPA14 IVL KCNQ4 KLF2 MADCAM1 MOB3B MRPL16 MRPS11 MS4A1 MS4A12 MS4A6A NELFA NF1 NIP7 NLK NOLC1 NOS1 NT5E PAPSS2 PCNT
PECR PEX13 PGCKA1 PGM1 PHB2 PLA2G2E PODNL1 REEP2 RIOX2 RLIG1 RPS27L SCHIP1 SCN10A SCUBE2 SH2B1 SLC24A1 SLC25A10 SLC39A7 SMARCD3 SUPT4H1 TACC3 TFG THBD TMBIM1 TPPP
TXNIP UBE2E3 URI1 WIPF1 ZNF230 ZSCAN32 ZSWIM8

Gene set: 19399471-SuppTable2
Study: PMID:19399471
Link: http://genesigdb.org/genesigdb/signaturedetail.jsp?signatureId=19399471-SuppTable2
